Organism: Homo sapiens
Source: Probes & Drugs

Targets (4):
- CTSB (cathepsin B): biochemical pActivity 4.5
- CTSL (cathepsin L): biochemical pActivity 6.19
- CTSS (cathepsin S): biochemical pActivity 5.6
- REP: covalent; biochemical pActivity 7.89

Compound: PD224988
